Organism: Homo sapiens
Source: miEAA, NPInter precursor

microRNAs (2):
hsa-mir-320a, hsa-mir-421

microRNA set: NONHSAG038290
